Organism: Homo sapiens
Source: Enrichr library Enrichr Users Contributed Lists 2020
Set type: gene lists contributed by users
Resource: https://maayanlab.cloud/Enrichr

Down-regulated or lower (24):
ANXA1, APOA2, APOA4, C1QC, C4A, C4B, C4B_2, CFD, CFI, CP, DNM3, FDPS, FETUB, GDA, HRG, ITIH3, ITIH4, LIFR, LRG1, ORM1, ORM2, RRAS, STX11, VTN

Gene list: LFQ-wt/tg groups-TtestSig-2fold
